# site of double-strand break

Organism: Candida albicans SC5314
Source: Gene Ontology annotations
Aspect: cellular component
Evidence codes: IBA biological aspect of ancestor; IEA electronic annotation

A region of a chromosome at which a DNA double-strand break has occurred. DNA damage signaling and repair proteins accumulate at the lesion to respond to the damage and repair the DNA to form a continuous DNA helix.

Genes annotated directly: located in, IEA (23):
CAALFM_C302410CA MSH3 RAD10 CAALFM_C114050CA DNA2 RAD57 SEN1 DDC1 POL1 MPH1 CAALFM_C200350WA ESC4 CAALFM_CR04560CA RAD51 HTB1 SPO11 POL30 RAD50 RFA1 CAALFM_C208380CA CAALFM_C201240CA ESA1 CAALFM_C304740CA

Genes annotated directly: located in, IEA | is active in, IBA (5):
- MRE11 (MRX complex nuclease subunit)
- RAD52 (recombinase)
- REV1
- RAD32 (DNA-directed DNA polymerase eta)
- RFA2 (Rfa2p)

Genes annotated directly: is active in, IBA (4):
MEC3 CAALFM_C402700WA SMC6 RAD59

Identifier: GO:0035861
Synonyms: site of DSB
Parent terms: is a site of DNA damage
